Set: KEGG 2013
Species: Homo sapiens
Database: Enrichr library Enrichr Libraries Most Popular Genes
Set type: genes that appear most often in gene set libraries or data types
Resource: http://amp.pharm.mssm.edu/Enrichr

Genes (130):
ACAT1, ACAT2, ADH5, AKR1B10, AKT1, AKT2, AKT3, ALDH1A3, ALDH1B1, ALDH2, ALDH3A1, ALDH3A2, ALDH7A1, ALDH9A1, ARAF, BAD, BRAF, CALM1, CALM2, CALM3, CALML3, CALML6, CASP3, CASP9, CCND1,
CDC42, CDK4, CHUK, CREBBP, CTNNB1, E2F1, E2F2, E2F3, ECHS1, EGF, EGFR, EHHADH, EP300, ERBB2, GOT1, GOT2, GRB2, GSK3B, HADHA, HRAS, HSD3B7, IKBKB, IKBKG, INS, ITGB1,
JUN, KRAS, LCLAT1, LEF1, MAP2K1, MAP2K2, MAPK1, MAPK10, MAPK3, MAPK8, MAPK9, MYC, NFKB1, NFKB2, NFKBIA, NRAS, PAK1, PDGFB, PDGFRA, PDGFRB, PIK3CA, PIK3CB, PIK3CD, PIK3CG, PIK3R1,
PIK3R2, PIK3R3, PIK3R5, PLA2G10, PLA2G12A, PLA2G12B, PLA2G1B, PLA2G2A, PLA2G2D, PLA2G2E, PLA2G2F, PLA2G3, PLA2G4A, PLA2G5, PLA2G6, PLCB1, PLCB2, PLCB3, PLCB4, PLCG1, PLCG2, PNPLA3, PPP3CA, PPP3CB, PPP3CC,
PPP3R1, PPP3R2, PRKACA, PRKACB, PRKACG, PRKCA, PRKCB, PRKCG, PRKX, PRKY, PTEN, RAC1, RAC2, RAC3, RAF1, RB1, RDH11, RDH12, RDH13, RDH14, RELA, RHOA, RHOV, SOS1, SOS2,
TCF7, TCF7L1, TCF7L2, TNF, TP53
